# ICD10:M350

Organism: Homo sapiens
Source: DISEASES (Jensen lab), knowledge channel; confidence from 1 to 5

Genes annotated directly (1):
- TTR (transthyretin): confidence 3, AmyCo
